rhabdomere morphogenesis (GO:0061541)
Drosophila melanogaster, FlyEnrichr library GO Biological Process GeneRIF Predicted zscore

Set type: genes predicted for the term from their co-expression with genes already linked to it

Genes (67):
Ada2a, alpha-Spec, Ank2, AP-2alpha, Apc, app, bchs, boss, Ca-alpha1D, Calx, CarT, chp, Culd, Dab, Dark, DIP2, DopEcR, eys, Fbxl4, futsch, Galphaq, gl, Hcs, Hipk, hiw,
hppy, htt, inaD, Ipk1, Khc-73, kst, lqf, Lrrk, Mhcl, Mob2, mon2, msl-2, ninaC, norpA, par-1, per, Pi4KIIIalpha, Piezo, pigs, Pkn, Pph13, Prosap, psq, pyd, qvr,
rdgB, rtp, scrib, sdt, Sik2, Slik, Sos, stops, stum, tay, ths, Tnks, trio, trp, trpl, Vav, wnd
